CHD-type complex (GO:0090545)
Caenorhabditis elegans, WormEnrichr library Coexpression Predicted GO Cellular Component 2018

Set type: genes predicted for the term from their co-expression with genes already linked to it

Genes (167):
ssl-1 his-72 zip-7 ric-8 let-526 snrp-200 cnt-2 knl-2 sam-10 ceh-20 gldi-4 pop-1 set-26 ceh-16 cyk-4 smc-4 capg-1 lgl-1 sor-1 pqe-1 elt-1 swan-2 pqn-59 syd-2 sax-3
phm-2 sli-1 lmp-1 egl-27 sdc-1 hrpr-1 sma-1 unc-37 cdc-25.2 sop-2 hrpa-1 vab-1 cav-1 let-711 ceh-36 mls-2 sup-37 tsp-21 hcp-6 dcp-66 sel-12 clsp-1 cam-1 din-1 myrf-2
sec-16A.2 pis-1 exc-4 gsp-2 epn-1 hmg-1.1 mix-1 spt-5 fox-1 cya-1 pat-3 plr-1 evl-14 top-1 wnk-1 cdc-14 hlh-2 htz-1 wrm-1 eya-1 ani-1 afd-1 cyd-1 lin-12 ceh-27
rbr-2 prp-8 lin-13 sys-1 sftb-2 hel-1 hmr-1 hpk-1 mep-1 tcl-2 icp-1 emb-5 jmjd-3.2 pha-4 dpy-27 ced-9 dpy-28 klp-20 F33H2.3 dpy-22 ten-1 smk-1 taf-1 cdl-1 sup-26
ebax-1 sdc-3 dlg-1 dot-1.1 lsy-12 adr-1 tlk-1 asd-1 tam-1 cbp-1 pqn-80 top-2 let-502 zfp-1 hmp-1 vab-23 irx-1 ctr-9 src-1 mig-14 lgg-1 mec-8 lat-1 ceh-32 unc-40
ztf-11 efn-4 spdl-1 rho-1 nono-1 sftb-1 unc-84 ceh-38 nhr-25 bet-1 hmg-1.2 lin-15B smc-3 mig-13 pola-1 pqn-21 his-24 scc-3 kin-19 dpy-26 nrde-3 ldb-1 atg-2 ptrn-1 dpy-21
ain-1 let-418 coh-1 T24G10.2 cdt-1 phf-10 ceh-13 mbk-2 sex-1 grdn-1 dsh-1 ifg-1 mel-28 xpo-1 hasp-1 daf-1 set-16
